Organism: Homo sapiens
Source: Enrichr library COMPARTMENTS Curated 2025
Set type: proteins located in a subcellular compartment
Resource: https://compartments.jensenlab.org/Search

Genes (42):
- KIF11 (kinesin family member 11)
- KIF12 (kinesin family member 12)
- KIF13A (kinesin family member 13A)
- KIF13B (kinesin family member 13B)
- KIF14 (kinesin family member 14)
- KIF15 (kinesin family member 15)
- KIF16B (kinesin family member 16B)
- KIF17 (kinesin family member 17)
- KIF18A (kinesin family member 18A)
- KIF18B (kinesin family member 18B)
- KIF19 (kinesin family member 19)
- KIF1A (kinesin family member 1A)
- KIF1B (kinesin family member 1B)
- KIF1C (kinesin family member 1C)
- KIF20A (kinesin family member 20A)
- KIF20B (kinesin family member 20B)
- KIF21A (kinesin family member 21A)
- KIF21B (kinesin family member 21B)
- KIF22 (kinesin family member 22)
- KIF23 (kinesin family member 23)
- KIF25 (kinesin family member 25)
- KIF27 (kinesin family member 27)
- KIF2A (kinesin family member 2A)
- KIF2B (kinesin family member 2B)
- KIF2C (kinesin family member 2C)
- KIF3A (kinesin family member 3A)
- KIF3B (kinesin family member 3B)
- KIF3C (kinesin family member 3C)
- KIF5A (kinesin family member 5A)
- KIF5B (kinesin family member 5B)
- KIF5C (kinesin family member 5C)
- KIF6 (kinesin family member 6)
- KIF7 (kinesin family member 7)
- KIF9 (kinesin family member 9)
- KIFAP3 (kinesin associated protein 3)
- KIFC1 (kinesin family member C1)
- KIFC2 (kinesin family member C2)
- KIFC3 (kinesin family member C3)
- KLC1 (kinesin light chain 1)
- KLC3 (kinesin light chain 3)
- NDE1 (nudE neurodevelopment protein 1)
- NDEL1 (nudE neurodevelopment protein 1 like 1)

Gene list: KINESIN COMPLEX
